Organism: Homo sapiens
Source: Harmonizome dataset GO Biological Process Annotations 2015
Set type: biological process

Genes (9):
INPP5E, IMPA2, SYNJ1, INPP5K, PTPMT1, IMPA1, MTMR7, PTEN, MTMR2

Gene set: inositol phosphate dephosphorylation
The process of removing a phosphate group from any mono- or polyphosphorylated inositol. (Gene Ontology, GO_0046855)
Link: http://amigo.geneontology.org/amigo/term/GO:0046855
